# NCI-H23

Organism: Homo sapiens
Source: Harmonizome dataset Klijn et al., Nat. Biotechnol., 2015 Cell Line Gene Expression Profiles
Set type: cell line
Association: gene-cell line associations by differential expression of gene across cell lines
Measurement: gene expression by RNA-seq

High expression (887):
CKS1B, MIR762, TSLIG2, SNORD84, SMPD5, ERCC6L, MRPS9, SF3B6, OSER1-DT, FAM86C2P, RPL9, SNORD96A, NDUFS8, NHP2, DFFA, RPL8, BCL7C, PPP1CA, SDHAF4, COMMD1, NDUFB8, NCOA7, FOXC1, HSP90AB3P, MORF4L2-AS1,
MRPL51, RNASEH1-DT, PPP1R14B, CYC1, RABEPK, ICMT-DT, CILP2, GRHL3, CCT4, PLTP, COXFA4L3, EID3, ROMO1, CHRAC1, PHF20, SSB, ATRAID, SNUPN, SNX12, AIP, DTYMK, DLGAP1-AS2, GEMIN6, CCDC121, RAD9A,
SNRPG, STX10, RUVBL1, DENND5B, SRA1, NCAPH, YBX3, ATP6V1E2, NUP210L, IRF2BPL, LAGE3, UBB, GPX4, PPP6R3, HNRNPAB, SPC25, BUD23, PNO1, COX5B, SNX17, EMG1, CIP2A, HSPE1, PARK7, ATP1B3,
ISYNA1, DZIP3, MRPL21, TBX10, E2F6, TMED1, STYK1, UNC50, COX7A2, HDAC3, LOH12CR2, NDUFV1, CCT7, NCAPG, XTBD1, ERICH6, NCAPG2, SNORD55, PSMC1, ZNF771, DPY30, MRPL24, SNRNP40, BOP1, PSMA4,
COA5, SNRPF, LOC100506314, OPLAH, HSPE1-MOB4, HSP90AB1, GTF2A2, MAF1, NUDCD2, TYMSOS, DMC1, LSM6, PSMB4, SEPTIN2, HAT1, CD14, NFU1, TCFL5, LOC100130027, SKIDA1, KDM2A, TPRKB, UBE2S, CEBPB, TYMS,
MROH8, GABARAPL1, RPS2, IFT52, DSTNP2, NIT2, TRMT61B, RPL39, EXOSC4, DDX27, IFNGR2, SPOCK2, BRD8, PIN4, BABAM2-AS1, EPOP, RPL13P5, MLF2, BCL6B, CELF5, TPM3, ZNF517, KMT5B, ILF2, BET1,
ZCRB1, THADA, MRGBP, MTX1, RTBDN, TAF12, NRDC, USP39, TMEM134, EPOR, RYR1, AGBL5, ENOSF1, CCT3, MAGOH, HINT3, SLMO2-ATP5E, HSPA1L, PCGF1, MAMSTR, SPSB2, ANAPC4, RPS7, FAM161A, NAXE,
PDCL3, CDC25C, HYPK, METTL8, RPS6KB2, IGHMBP2, TGIF1, ACTR5, METTL5, NR4A2, NDUFB4, AGTRAP, TOP1MT, ARRDC2, ARL3, UBC, SSBP4, C1orf174, MZT2B, MTRF1L, AURKA, PCNP, ZBTB10, PSMD4, OSGIN2,
FBXO44, ASCC1, ZNF2, C2orf76, SCARNA12, EEF1D, FBXO27, TUBG1, PUF60, NUDT1, PMS2, ITGA2B, RFC4, SNORD86, DSN1, TTPAL, FANCL, ARMC10, NPHP3-ACAD11, LRRC23, GPN3, FKBP4, RNA28S5, TMEM205, EFCAB13,
PAM16, RNU7-1, ATP5F1E, UBE2C, TTC27, ZC2HC1C, LOC100131347, TTI1, DEMA1, PRDX1, KASH5, UBE4B, ZNF7, LAMTOR2, UBQLN4, IMMT, SNAPIN, GSS, SMIM20, ANKRD13D, PFDN6, ID3, CRIPT, ZMYM1, MT-TS2,
EFCAB11, GET3, MRPL22, MT-TL2, THOC1, MTA3, RASSF8, MORN2, IER2, NAB2, HPF1, SNORA14B, TMEM220, NELFCD, DHX57, PSMD10, NFS1, PRELID3B, DPM1, SPR, ZFP64, DCTN1, EXOC2, PPIG, NRBP1,
RND2, SELENOF, GCFC2, GTF3C2-AS1, RHPN1-AS1, TRMT112, ACAD11, MEIOC, RASD2, PFN4, PAPOLG, ZP3, DCUN1D4, PSMB3, LIAS, NDUFB2-AS1, YBX3P1, RAB3D, CEP70, OSER1, NOL10, MECR, GAR1, TIMP1, FAM53A,
DHODH, GTF3C3, MIR3655, MRPL52, MAN1B1, CDK2AP2, RHEBL1, CPSF3, CDCA3, CTNNBL1, LOC100129033, VWA5A, PHPT1, CPNE1, GTF3C2, FTCD, BLOC1S4, LRPPRC, C1orf122, CHTOP, BCORL1, DAP3, RPL17, HSD17B4, PIPSL,
GSTP1, GRK6, ZNF467, COPS4, ADA, ATAD3B, FHL1, BACC1, TSPYL2, DDX1, PRELID1, NDC80, UQCR11, FADD, THNSL1, LZIC, NIT1, CSE1L, PGAM5, AMDHD1, ATL2, GRIP1, TNNT1, RNASEH2A, HSPB1,
SNRPB, HSF1, C11orf24, ZNF593, CFAP418, OIP5, LOC100130691, PTP4A2, METTL4, FLJ41757, TIMM8A, STX4, MYH15, PTMS, ATG10, TFCP2, BOLA3, TESMIN, SNRPE, SETD1A, PIGF, CA11, GTF2H4, OCIAD1, MT-TH,
DDX41, CREM, CFL1P1, RAD54B, ALKBH2, LOC100287896, CDCA7, KIAA1191, FKBP1B, RPS21, PDS5A, CDC34, MTND2P28, FBXL19, GALNS, TTC4, UBLCP1, TMEM14A, INTS10, SEMA4C, CNNM2, PHOX2A, STK4-DT, THAP11, XPO1,
PSMD3, TIMMDC1, MRFAP1, ZNF558, CLU, PSMB1, GAPDH, MICOS10, KATNA1, DLGAP1-AS1, PSMA7, CMC2, PPM1N, WDR35, ZNF696, KCMF1, SIN3A, GLO1, CENPN, DDX19A, GNAS, FBXO11, MUM1, MAGOHB, MROH7-TTC4,
FCHO1, RPL41, PTCD3, PHF13, RAE1, C17orf107, AP4M1, TLCD1, EEF1A1, PSMA5, OLFM2, VMP1, DGUOK, PDIA6, SNAPC2, KIFAP3, TLE6, MIR3661, SAT1, WDR54, ZNF768, VKORC1, TNFSF10, ERRFI1, PSMB5,
MFN1, AKIRIN1, PCIF1, MYL6B, MGC72080, ANP32E, DUSP11, HBP1, ATP5MK, ALDH7A1, WDCP, SUMO2, MRPS5, LOC100506235, TRAPPC3, RPL6, RPL36A, COX17, DUSP19, GINS4, CYB5B, DHFR2, SLC30A6, LOC100287049, TMCO6,
USP14, TLK1, NUP54, CGAS, MMACHC, RPS3A, PPFIA1, POLR2H, KRT10, MAP7D3, ZCCHC8, SNX21, FUT2BP, TRMT10C, HS2ST1, HMMR, ZSWIM1, MT-TG, GRIN3B, DCTPP1, BSG, PMF1-BGLAP, SPAG4, MRPL53, C1QL4,
PRIM1, USP5, RYR3, TAF1B, ERGIC3, PMS2P1, FXR2, SLC9B1, FRYL, SBNO1, CETN3, VPS33A, THOC3, XRCC6, CUEDC2, MT-TW, C8orf33, PRRT1, DYNC1I2, UQCRH, PPP4R3B, NMNAT1, SAMD1, SNORD36A, LRPAP1,
MRPL33, HSD17B11, MIR632, COPS6, CASTOR1, NAE1, HELB, MOB1A, MT-TR, BBS10, ATP2B1, DLK2, PPP1R35, CORO1B, MSH6, RPA3, RNF181, SEM1, MIR497HG, HSD17B10, FTX, YIPF4, LMAN2L, MIR3917, IFT88,
ZC3H3, SLC8A2, DNAJC8, RPL17-C18orf32, GRAMD1B, TNFRSF10D, HSPA4, MALSU1, BOLA2, CAD, RARB, SLC4A1AP, PHF20L1, PTPRN, F8, FAM86EP, TUBD1, SLC9A6, VPS28, CLIP1, YES1, AMN1, SSC4D, B4GALNT1, NDUFC2-KCTD14,
SPATA32, MIX23, MTIF2, UQCC2, NFKB2, FBXO2, PVT1, ZNF251, EGR1, PPID, PSMB6, MCM10, FLJ13224, P2RX5, NOC2L, TXNDC9, PSMD2, PRPF40B, ECE2, MICB, MSH2, UXS1, OST4, MAD2L2, RPL7L1,
C12orf57, PDE4B, SLC12A5, ODAD3, SNHG28, NR2C2AP, KREMEN2, PIAS3, NEIL2, LOC100507217, TPI1, HMCES, S100A11, ABCA11P, FASTKD1, ADAM17, USP10, PNPT1, LSM12, ZNF250, TLR6, DUSP2, ICAM5, WDR55, PRMT5,
PMF1, PER1, FBXO5, SLC50A1, FAM217B, JUND, YWHAQ, ELMO2, CNEP1R1, ZNF354A, GPR19, RPL38, SCRIB, HAX1, SERINC3, NUP37, NPR1, CSPG5, HTATSF1, GTF2E1, ZNF740, VRK2, ATP2B1-AS1, SINHCAF, CEP250,
ZCCHC4, EFR3A, BABAM2, CCDC167, DNAH17, MUTYH, HSBP1, MIR1181, NDUFC2, ERCC3, TDRKH, SMARCA1, TLE2, CRYZ, NEMP1, OAZ1, EIF5B, AHSA1, LAMTOR4, ALKBH7, MAP3K20-AS1, RPL35, PIMREG, WBP11P1, RPS27A,
RPL36A-HNRNPH2, PPP1R16A, FAM114A2, MXD3, LRRC49, HSD17B6, CCDC9, CPT1A, ZNF627, SLC2A4RG, FBXO43, C3orf18, LINC00662, UQCRFS1, ACTL6A, POMP, S1PR5, DCAF8, CPE, REL, NT5C3B, PRNP, PSMD14, FKBP3, NDUFB9,
KCNN1, ZCWPW1, ATP5MF, TTK, ARL2-SNX15, CNPY2, NUP107, ELP3, RPP21, USP21, MED18, HDGF, NKAP, SSPN, RBM12, CIAO1, PLXDC1, EIF3G, RNF215, UNG, NUP43, DNLZ, CACHD1, RPA2, TSFM,
KPNA4, SCD, C12orf60, MAP3K20, LRRC37A6P, NAA10, ODAD1, DYNC2I1, CIAO2B, LOC100506860, PLPPR2, NOL7, RN7SK, CCNA2, SHARPIN, EIF2B4, ORC2, LOC257396, HAUS3, THAP9-AS1, PTP4A1, NUP205, KNSTRN, CIB2, CABYR,
CMSS1, LOC100506844, FPGT-TNNI3K, ZFR2, MIR1915HG, CSGALNACT1, LTO1, UBE2J2, DHRS4, STRAP, SLC52A2, CTTN, ERH, RFC5, PDE4C, CPS1, DHX37, SMARCAD1, PMVK, B3GALT6, LOC100507670, ZNF217, TIMELESS, HDAC8, TSGA13,
CCDC102A, PHTF2, LOC100507547, RAD52, SDHAF3, GARIN5A, AARS1, ENO4, CACNA1A, TWF1, UBL5, ODF2L, CATSPERZ, CEP19, NDRG3, MRPL18, KRI1, LDHB, MTRNR2L2, RDH10, ABCF3, MORF4L2, LINC01816, RPN2, PSMC6,
CPT1C, DDX55, AFG2B, CHPT1, PFDN5, SSPOP, TRNAU1AP, N4BP2, ERF, CATIP, TPM2, FAAHP1, ATP5MF-PTCD1, NVL, NUDT13, CENPQ, DNTTIP1, BBS4, NICOL1, SLC26A10P, TXNDC12, INTS13, EXOSC10, LIN7B, SCG2,
RNF7, MLF1, TMEM18, RHPN1, NFE2L2, TFAP2C, RPL24, ZMYM3, RPAP3, NUDT8, PERP, R3HDM1, C19orf53, FBXO22-AS1, THSD4, NDUFC1, MGAT1, DCAF13, VBP1, NRN1L, NOL11, LAPTM4A, PAQR7, VDAC2, THEM4,
HEXIM1, TOMM6, MCL1, ENO3, MRPS18C, ULBP1, RILPL2, CEBPD, PITPNM1, JUNB, NAGS, PTK2, HOXA5, CTH, DLGAP5, MYH3, PIGV, HP11026, ERI3, WDR75, IPO11, ZWILCH, AGO2, PBK, GPN1,
RAB13, TERT, CAMTA1, CCDC124, FPGT, RRM2, MCM7, UQCC6, TPCN2, SPG7, LOC100133091, SNF8

Low expression (628):
CDHR5, SCOC, INE2, EEA1, SLC30A1, MIR186, PRPS1, IKBKE, CIDEC, SNORD97, SNORA3B, LINC00852, NPR2, MSH4, LOC100507131, LIMK2, TTF2, SNORD89, ECPAS, CNTF, SIRT2, SELENOH, MGC15705, DLEC1, ZNF710,
MIR641, NIPSNAP3A, SNORD6, ZNF35, BTBD18, MCTS2, GNG3, LRRC14, ZDHHC5, GNRH2, SEMA4A, PPP1R27, SLC33A2, POU5F1, LOC339666, SNORD1C, INAFM2, SPON1, ACSBG1, MYO1H, MACO1, LOC390806, BLOC1S3, ZNG1F, IKBKE-AS1,
MGRN1, SLC25A18, TJP2, NPC1L1, CDC37L1, SPATA9, HERC3, ZNF324B, ARHGAP42, CD274, VPS13C, LDLRAD1, FAM53B, C1orf198, SPATA6L, LOC729603, FCMR, DNAJC3, CCDC183-AS1, SEPTIN9, PDXDC1, TMEM232, TREX1, ZHX1, SMARCA2,
DOP1A, LINC01003, PLEKHA2, MICAL2, MAP7D2, LETM2, SPAG8, MIRLET7BHG, PCGF5, RANBP6, LINC00933, PDPK1, ZFP91, GUCD1, LOC100506499, TRAF6, AK3, MIR4709, PDE6G, SLC35C1, ZNF324, BIVM-ERCC5, PLEKHM1, SESTD1, CXorf38,
NPIPA3, SPIN2A, SNX30, SLC23A1, JAK2, KCNJ13, MAP2K1, PARD3B, LOC100506321, SPCS3, SMIM5, AGPAT3, CEMP1, TRAK1, DKFZP586I1420, ZFTA, PLEKHM1P1, TAS2R68P, GFOD1, KDM4C, GMFG, SNORA1, HERC1, LSM11, PHLPP1,
GPR68, BDNF, MIR3176, FZD5, GORASP1, OSBPL7, GLYCTK, GAB2, MIR4315-2, CHCHD7, MIR4667, URM1, IKZF2, TAPT1, NR3C2, STON2, PDXK, IRGQ, WFIKKN1, BID, SNORA8, SNORA59A, FBXW4P1, GPX1, NNT-AS1,
MEGF9, CYP3A5, PKNOX1, LINC00926, NPIPA2, LPXN, KCNQ1OT1, UBR1, EPHA4, ERVK13-1, SAMD9, NLRP9, SEC14L1P1, OSBPL3, DNAJC3-DT, SDCCAG8, LOC143188, ZSCAN16, LAMB2P1, IL17RA, NCF2, ALG9, PYROXD2, DRD4, TVP23A,
SLC25A46, MFNG, CLEC16A, ARRDC3-AS1, LOC391322, LRRN4CL, PICALM, ARHGAP27P1, CCDC9B, ZNF275, MARCHF9, OSBP, ERCC5, GBP1, HIGD1B, BET1L, TPP2, LRRC24, LOC100652894, CAAP1, MBNL2, RNF144B, CD99P1, PIGQ, TMX2,
LGALS9, WHAMM, LINC00235, SEPTIN8, LMO7, CCDC183, RC3H1, YWHAH-AS1, NPC2, SOAT2, COG6, KCNK7, NHSL1-AS1, SP140, POLR1HASP, DDR2, SLC25A25, RABEP2, CDK6, SAMD9L, USP49, RPL13AP20, DPY19L3, ZNF513, USP47,
PLPP6, RP2, LOC285819, KCTD5, MUC4, LOC100130428, SNORD5, PPIF, SMARCA4, CELF6, FAT2, NEURL1, ALG1L2, ARHGAP1, TMEM62, KIRREL3, MFSD6, LOC100506634, PROSER1, RRN3P3, MIGA2, ETS2, ZBTB47, ZNF580, PISD,
LOC100133039, OXR1, ABCB10, NOMO3, STT3A, HELZ, PLB1, ZNF812P, LOC284837, ANKRD10-IT1, ZFP91-CNTF, TOLLIP, NAPA, MIR4271, RIC1, CCNP, SMIM22, MAPKAPK2, FAM174A, DNAH12, YY2, MIR4742, EHD1, C1orf220, STK17B,
SATB1, NNT, IBA57, SNRPGP15, AKAP17A, STX3, CA5BP1, DGLUCY, POPDC2, TMOD1, SH3PXD2A, RPLP0P2, PCED1B, SNORA55, LOC100506486, BBS1, ASF1A, TRAPPC10, BACE1-AS, NLRC5, FLJ38717, MPRIP, KLHDC9, CREBZF, LINC01311,
SAP30L-AS1, UBA7, SAXO2, CASP4, TLCD3A, HECTD3, SENP8, TMPRSS5, PPP1R36, NPIPA5, DCBLD1, PCSK7, ZNF195, TRIM22, MIR4687, PGAM2, HCLS1, LOC283788, LOC644961, EFNB2, CIDECP1, MLLT3, OSBPL8, GALNT1, MIR1306,
TOM1L2, TAB3, ANKMY1, PPP1R12B, HIRA, C2CD2L, ATP11B, C1orf116, TAOK3, STRIP2, RHBDL2, ECT2L, RNPEPL1, TLE4, SND1, RHOG, ARHGDIA, SNORA3A, CDR2, ARHGAP26, MYCBP2, MCCD1, MED15, SP100, SLC25A6,
BRD10, NAPA-AS1, RPL23AP64, PPIL2, FHIP2A, ATP8B5P, PEX26, GNMT, FAM204A, PDXDC2P, BCLAF3, AQP6, LENG9, DAAM1, PSIP1, TXNDC16, GNRH1, CLP1, HSD17B12, NUBP1, SCARNA15, ZNF213-AS1, LYSMD4, LOC283693, ARL6IP5,
SUSD6, ARFGAP2, GCNT7, UBL3, FHIT, ZMIZ1, MYH16, RBPMS, MIR637, STK17A, EBLN2, SNORD50A, KLF12, NCOA4, UAP1L1, RPS6KL1, GEMIN2P2, TLCD4-RWDD3, CLCN4, APRG1, TRIM25, IFIH1, IFITM10, SLC2A1-DT, INPP4B,
DTX2P1-UPK3BP1-PMS2P11, ZNF619, DHRSX, PHGDH, PRKCD, HIPK2, LINC01004, ARHGEF7, PLEKHJ1, PCYT2, CHRNA10, MIR1227, TRAF3IP2, PROSER2-AS1, GBP3, DCTN5, PMS2P9, PLEKHA7, MIR3610, ACO1, NRIP1, PDZK1, ZSCAN22, CORO7, PEX16,
ARHGDIB, TSPAN14, METRNL, TRIM35, LINC00997, PLAA, SDCBP2, VAMP5, NPIPB4, LOC100130705, SYNE3, SGPP2, CAPN12, SLC25A34, DGKH, NAT1, ZRSR2, DENND1B, PRAG1, BCL2L15, OCLM, CISH, STIM1, MIR106B, PTGS1,
FLCN, BACH1, AMIGO3, KIAA0930, IL17RE, BDNF-AS, LOC100128361, PELI1, TRIM38, C2, TRIM44, CTPS2, LOC100506730, CXXC5, LNX1, SSRP1, DENND3, NPFF, RPS15AP10, PRR15L, TTLL11, H2AC15, DENND4C, DNAJC4, MOB3B,
SNORA24, CATSPER1, BIVM, CFB, TUG1, PITPNM3, DNM3, SMPD3, AMDHD2, ATP8B1, ZNF70, COQ4, ZNF833P, AURKC, STK11, SCRN2, BAD, VEZF1, TXNIP, NEDD9, MIR1279, USO1, SCART1, GBA2, ZNF445,
EPS8L1, TRIM52-AS1, PXMP4, IVD, MIR4743, ANKRD36BP1, SP140L, ANKRD27, GOSR2, NEK6, TMEM225B, DCAF5, FOXO1, DPY19L1P1, UFL1, NAA60, SNAPC3, ZDHHC21, RHOBTB2, BCR, ANKRD10, SAXO4, SEC24A, LOC100130856, MYD88,
LOC100505620, COG3, CYB561D1, BMAL1, PROSER3, MALT1, SLC44A4, PATL1, NOS1AP, ZNG1A, POLDIP3, RRAGA, SP2, MINDY1, RELA, PHF2, MIR1909, KCNMB4, NEIL1, SMG7-AS1, LOC399491, BEST1, VWA8, TCTA, SMG9,
EXD3, RPS6KA3, APOM, MIR4701, SNX19, LRP2BP, PIK3C2A, PCNX2, MIR3153, ZNF17, RECQL4, DAP, FYRD1, RBM4, MIR3605, SH3RF1, SMPD1, STXBP5-AS1, NRP2, NR1D2, SNORD1A, GDE1, BCL2A1, SNORA13, DGCR8,
PORCN, CLDN15, ZNF587, CTSW, SPTB, VTI1A, TBC1D24, MTMR10, RNF224, NFX1, CA5B, ANKRD42, SNORA16A, SNORD69, SIRPB2, XRN1, CARD8-AS1, DHRS1, SLC37A2, MAML2, COBLL1, FOXO3, TBXAS1, RMC1, HEXA-AS1,
EXPH5, APIP, CATSPER2, LINC01126, DOCK9, IRS2, TNFSF13, SIPA1L3, MGLL, LINC01530, CDC42EP3, SLC5A4, LINC01347, MAPKAPK3, LOC100506459, SC5D, WASHC1, MGST2, BAG1, HDAC7, TSHZ1, MED19, LRRC45, WHAMMP1, URGCP,
MIR1304, IL15, PPP2R3B
